ZNF780A (zinc finger protein 780A)
Homo sapiens, ChEA3 tissue library, retina

Content: genes co-expressed with the factor in samples of this tissue

Co-expressed genes (300):
POFUT3 ZNF480 ZNF788P ZNF562 KPNA5 CAPS2 ZNF429 TEX9 GABPB2 ADAM32 ZNF426 TBC1D32 SPEF2 ZDHHC15 ZNF557 MIPOL1 BLOC1S6 ZNF493 ZNF347 IGFL4 NEDD4 RPAP2 ABCA9 FAM241A ZNF471
KIAA1328 INTU ATP9B ZNF442 TMEM45A FRK HLA-DQA1 THUMPD1 ZNF101 ZNF430 ZNF383 EFCAB6 ZNF506 LYRM7 ZNF37A ZNF546 ODF2L ZNF490 WDPCP WHAMMP3 CDKL3 ZNF26 DNAH6 LINS1 MPV17L
MTO1 ASB3 RDH16 TTC34 STK33 HINFP RPS6KA5 CEP43 SPATA6L CCDC30 COL28A1 RP11-749H20.3 LCLAT1 FMO5 RP11-536C10.3 NME7 ASTN2 ZNF200 ZNF44 KCNV1 GADL1 SZT2 ZNF333 ZNF264 FSIP2
ZNF225 AKR1B15 KLRD1 AP002962.1 ZNF585B HTN1 AC008072.1 CYP46A1 ZNF568 FBXO15 PRDM7 FAM228B RP13-726E6.2 ARHGAP15 TBC1D8B TPRXL CSMD1 FCRL5 TCEANC CCDC125 SLC27A5 CCDC169 CYB5R5 RP11-568K15.1 CFAP69
PUS7L WHAMMP2 LINC00680 ACADSB LILRB4 EFCAB3 ORC4 UNC80 C12orf60 ZSCAN30 EFCAB12 SULT1C5P TAF8 SRD5A1 NEGR1 HLA-L ZNF814 NOPCHAP1 PATE4 TPM3P9 KATNAL2 SULT1B1 CYB5R4 FGF13 PXMP4
CCDC144A STK3 CFAP221 PACRGL MYOM3 C8orf34 NXNL2 EPPIN SLC35E3 MORC4 XAF1 TPCN2 RP11-226E21.4 RP11-455G16.1 ZNF19 SLFN12L TCAF2 ABCA6 HELB VPS13B INO80C HNRNPA1P54 BMS1P17 CCDC148 CTD-2311M21.2
AMN1 HTN3 CCDC90B SLC2A5 PCDHA4 KYNU CRYBB2P1 CFAP251 ADGRF1 DNAAF4 MAB21L3 USP33 IQCF3 DIPK2B MTRFR FER APOL4 SFT2D2 AP4S1 ZNF774 TCEANC2 ATXN3 REL GK5 ANXA13
ZKSCAN3 NPAP1 SPN TNIP3 MYORG SLC18A1 CYP3A5 WDR93 ZNF829 RP11-47I22.4 CYP4F11 IYD RP11-9J18.1 ACSM2A CFAP54 ZC3H11D MUC17 KCNE4 HTRA4 GOLGA2P5 C15orf40 AL138479.3 FTO C12orf76 TMEM212
RP5-1063M23.3 CACNB4 AGBL4 TMEM182 SFTPB CSTPP1 DELEC1 SSX2 CLN5 MTND5P13 TESPA1 SNIP1 B4GALNT2 RP11-169L17.3 OLA1P3 ZNF850 TNFRSF9 CFLAR ERVW-1 SOD2 UTS2B RP11-111M22.2 RP11-526A4.1 RP11-52B19.10 TTC39B
SACK1F CFAP107 PATE2 SPTLC3 SEC14L6 ALOX12P2 MTND5P35 EIF4E XKR9 TRAF3IP3 CCDC122 CA5A ALG11 MYLK3 BORCS8 HRG ANKRD26P1 GLB1L3 NOX5 SPP2 LMNTD1 RP11-124L9.2 ANKRD20A19P TRGV9 CYP4F8
NELL1 RP11-646I6.3 C4BPB FCAR MTND5P9 GPR137C AC008565.1 CHP2 TFPI PDE1B CYP4A11 NAPG OR4A14P CNR2 ABHD12B LDHAL6CP SEL1L2 SKINT1L MAB21L4 ABO CCDC83 TAMM41 HYKK GABRP SIGLEC8
CASP10 TCF23 CECR7 SPINK9 IGSF6 NFX1 SLC22A25 NAALADL2 OR2T27 CEACAM8 EPS15P1 CLN8 STK31 RP11-307A17.2 GYG2P1 VNN1 GBP4 FCRL3 APOL6 ADAMTS4 TRPM6 ZNF527 FCGR2B ZNF571 LRRC57
